Kinase: SGK1 (serum/glucocorticoid regulated kinase 1)
Species: Homo sapiens
Database: PTMsigDB
Category: kinase substrate sites from in vitro kinase-to-phosphosite screens

Substrates and sites (76):
- ACOT1 (acyl-CoA thioesterase 1): T56
- ACTN4 (actinin alpha 4): T69
- APC (APC regulator of Wnt signaling pathway): S1760
- ARFGAP3 (ARF GTPase activating protein 3): S323
- ARFGEF2 (ARF guanine nucleotide exchange factor 2): S277
- ARHGAP21 (Rho GTPase activating protein 21): S1671
- ARHGEF16 (Rho guanine nucleotide exchange factor 16): S208
- ARID1A (AT-rich interaction domain 1A): S1182
- ARPC1B (actin related protein 2/3 complex subunit 1B): S328
- BCL9 (BCL9 transcription coactivator): S104
- CAPN2 (calpain 2): T464
- CAST (calpastatin): S449
- CDC42EP1 (CDC42 effector protein 1): S192
- CKB (creatine kinase B): T322
- CRK (CRK proto-oncogene, adaptor protein): S196
- CTNND1 (catenin delta 1): S859
- DDX10 (DEAD-box helicase 10): S831
- DDX17 (DEAD-box helicase 17): S492
- DIDO1 (death inducer-obliterator 1): S1456
- DIP2B (DIP2 acetate--CoA ligase B (putative)): S203
- DNAJC5 (DnaJ heat shock protein family (Hsp40) member C5): S10
- DNAJC8 (DnaJ heat shock protein family (Hsp40) member C8): S81
- DOCK7 (dedicator of cytokinesis 7): S182
- DYNC1H1 (dynein cytoplasmic 1 heavy chain 1): T3081
- ERBIN (erbb2 interacting protein): S1158
- FAM53B (family with sequence similarity 53 member B): S167
- FLNA (filamin A): S2144; S2150
- GAN (gigaxonin): S272
- GTF2F1 (general transcription factor IIF subunit 1): T156
- HIRIP3 (HIRA interacting protein 3): S357
- HSPA4 (heat shock protein family A (Hsp70) member 4): S76
- ITSN1 (intersectin 1): S278; S281
- KIF4A (kinesin family member 4A): S801
- LATS1 (large tumor suppressor kinase 1): S464
- LSR (lipolysis stimulated lipoprotein receptor): S337
- MACF1 (microtubule actin crosslinking factor 1): S2364
- MAP3K7 (mitogen-activated protein kinase kinase kinase 7): S412
- MASTL (microtubule associated serine/threonine kinase like): S552
- MTUS1 (microtubule associated scaffold protein 1): S199
- NCOR2 (nuclear receptor corepressor 2): S67
- NDRG1 (N-myc downstream regulated 1): S249; T285
- NDRG3 (NDRG family member 3): T240
- NEK9 (NIMA related kinase 9): T333
- PAWR (pro-apoptotic WT1 regulator): S162; T163
- PDCD4 (programmed cell death 4): S76
- PEBP1 (phosphatidylethanolamine binding protein 1): S54
- PIKFYVE (phosphoinositide kinase, FYVE-type zinc finger containing): S307
- PKM (pyruvate kinase M1/2): T95
- PLEC (plectin): S4249
- PPFIBP1 (PPFIB scaffold protein 1): S850
- PPIA (peptidylprolyl isomerase A): S51
- PPP1R12A (protein phosphatase 1 regulatory subunit 12A): T637
- PRDX5 (peroxiredoxin 5): S130
- PROSER2 (proline and serine rich 2): T45
- PRRC2A (proline rich coiled-coil 2A): S456; S457
- PRRC2B (proline rich coiled-coil 2B): S1132
- RAB11FIP1 (RAB11 family interacting protein 1): S500
- RAB11FIP5 (RAB11 family interacting protein 5): S395
- RANBP3 (RAN binding protein 3): S57
- RREB1 (ras responsive element binding protein 1): S1167
- SF3A2 (splicing factor 3a subunit 2): S153
- SGK1 (serum/glucocorticoid regulated kinase 1): S387; S391
- SGPP1 (sphingosine-1-phosphate phosphatase 1): T114
- SPEN (spen family transcriptional repressor): S1268
- SQSTM1 (sequestosome 1): S24
- SRSF10 (serine and arginine rich splicing factor 10): S133
- TBC1D4 (TBC1 domain family member 4): S588
- TJAP1 (tight junction associated protein 1): S470
- TNS1 (tensin 1): S621
- TRIT1 (tRNA isopentenyltransferase 1): S127
- TSC2 (TSC complex subunit 2): S1420
- TUFM (Tu translation elongation factor, mitochondrial): T107
- URI1 (URI1 prefoldin like chaperone): S354
- WDHD1 (WD repeat and HMG-box DNA binding protein 1): S251
- WDR26 (WD repeat domain 26): S123
- ZFC3H1 (zinc finger C3H1-type containing): S42
